Organism: Drosophila melanogaster
Source: Gene Ontology annotations
Aspect: molecular function
Evidence codes: ISS sequence or structural similarity

Genes annotated directly (1):
- InR (Insulin-like receptor): enables, ISS

GO term: insulin receptor substrate binding
Binding to an insulin receptor substrate (IRS) protein, an adaptor protein that bind to the transphosphorylated insulin and insulin-like growth factor receptors, are themselves phosphorylated and in turn recruit SH2 domain-containing signaling molecules to form a productive signaling complex.
Identifier: GO:0043560
Synonyms: insulin receptor substrate [protein] binding; IRS [protein] binding; IRS binding
Parent terms: is a protein binding
